Phenotype: Low anterior hairline
Species: Homo sapiens
Database: Human Phenotype Ontology gene annotations
Description: Distance between the hairline (trichion) and the glabella (the most prominent point on the frontal bone above the root of the nose), in the midline, more than two SD below the mean. Alternatively, an apparently decreased distance between the hairline and the glabella.
Identifier: HP:0000294
Synonyms: Low frontal hairline; Low-set frontal hairline
Parent terms: is a Abnormality of the frontal hairline

Genes with this phenotype in their diseases (150):
- RPS20 (ribosomal protein S20): Diamond-Blackfan anemia (ORPHA:124, very rare)
- NUDT2 (nudix hydrolase 2): intellectual developmental disorder with or without peripheral neuropathy (OMIM:619844, 1/1)
- PAN2 (poly(A) specific ribonuclease subunit PAN2): developmental delay with variable cardiac and renal congenital anomalies and dysmorphic facies (OMIM:621384, 4/6)
- RPL26 (ribosomal protein L26): Diamond-Blackfan anemia (ORPHA:124, very rare)
- TECPR2 (tectonin beta-propeller repeat containing 2): hereditary spastic paraplegia 49 (OMIM:615031, 5/5); Hereditary sensory and autonomic neuropathy due to TECPR2 mutation (ORPHA:320385, frequent)
- RPL9 (ribosomal protein L9): Diamond-Blackfan anemia (ORPHA:124, very rare)
- RPL35 (ribosomal protein L35): Diamond-Blackfan anemia (ORPHA:124, very rare)
- NBN (nibrin): Nijmegen breakage syndrome (ORPHA:647, very frequent)
- DPM2 (dolichyl-phosphate mannosyltransferase subunit 2, regulatory): Congenital muscular dystrophy with intellectual disability and severe epilepsy (ORPHA:329178, occasional)
- FGFR3 (fibroblast growth factor receptor 3): Saethre-Chotzen syndrome (ORPHA:794, frequent); Muenke syndrome (OMIM:602849)
- ARID1A (AT-rich interaction domain 1A): Coffin-Siris syndrome (ORPHA:1465, frequent); intellectual disability, autosomal dominant 14 (OMIM:614607, 1/1)
- SOX4 (SRY-box transcription factor 4): Coffin-Siris syndrome (ORPHA:1465, frequent)
- PACS1 (phosphofurin acidic cluster sorting protein 1): Schuurs-Hoeijmakers syndrome (OMIM:615009); Schuurs-Hoeijmakers syndrome (ORPHA:329224, occasional)
- MAN2B1 (mannosidase alpha class 2B member 1): alpha-mannosidosis (OMIM:248500)
- DPF2 (double PHD fingers 2): Coffin-Siris syndrome (ORPHA:1465, frequent)
- RPL15 (ribosomal protein L15): Diamond-Blackfan anemia (ORPHA:124, very rare)
- SH2B1 (SH2B adaptor protein 1): Distal 16p11.2 microdeletion syndrome (ORPHA:261222, very frequent)
- TMCO1 (transmembrane and coiled-coil domains 1): craniofacial dysmorphism, skeletal anomalies, and impaired intellectual development 1 (OMIM:213980, 11/11)
- EP300 (EP300 lysine acetyltransferase): Rubinstein-Taybi syndrome due to CREBBP mutations (OMIM:180849, 15/17)
- TBX15 (T-box transcription factor 15): pelviscapular dysplasia (OMIM:260660, 2/2)
- RAD21 (RAD21 cohesin complex component): Cornelia de Lange syndrome (ORPHA:199, very frequent)
- RPL5 (ribosomal protein L5): Diamond-Blackfan anemia (ORPHA:124, very rare)
- FGFR2 (fibroblast growth factor receptor 2): Saethre-Chotzen syndrome (ORPHA:794, frequent); Saethre-Chotzen syndrome (OMIM:101400)
- MAB21L1 (mab-21 like 1): cerebellar, ocular, craniofacial, and genital syndrome (OMIM:618479, 1/1); Cerebello-oculo-facio-genital syndrome (ORPHA:495875, very frequent)
- TBC1D24 (TBC1 domain family member 24): DOORS syndrome (OMIM:220500, 5/15); DOORS syndrome (ORPHA:79500, frequent)
- SVBP (small vasohibin binding protein): neurodevelopmental disorder with ataxia, hypotonia, and microcephaly (OMIM:618569, 1/8)
- SPOP (speckle type BTB/POZ protein): neurodevelopmental disorder with microcephaly and dysmorphic facies (OMIM:618828, 1/2)
- POLR1D (RNA polymerase I and III subunit D): Treacher-Collins syndrome (ORPHA:861, frequent)
- ZNF699 (zinc finger protein 699): DEGCAGS syndrome (OMIM:619488, 1/13)
- PPP1R15B (protein phosphatase 1 regulatory subunit 15B): Primary microcephaly-mild intellectual disability-young-onset diabetes syndrome (ORPHA:391408, occasional)
- KCNN3 (potassium calcium-activated channel subfamily N member 3): Zimmermann-Laband syndrome 3 (OMIM:618658, 1/3)
- RBL2 (RB transcriptional corepressor like 2): Brunet-Wagner neurodevelopmental syndrome (OMIM:619690, 2/2)
- ARX (aristaless related homeobox): corpus callosum agenesis-abnormal genitalia syndrome (OMIM:300004)
- TBX2 (T-box transcription factor 2): vertebral anomalies and variable endocrine and T-cell dysfunction (OMIM:618223, 1/4)
- IGF1 (insulin like growth factor 1): Growth delay due to insulin-like growth factor type 1 deficiency (ORPHA:73272, occasional)
- JKAMP (JNK1/MAPK8 associated membrane protein): neurodevelopmental disorder with seizures and impaired intellectual and language development (OMIM:621533, 2/2)
- VPS13B (vacuolar protein sorting 13 homolog B): Cohen syndrome (ORPHA:193, very frequent)
- RPS24 (ribosomal protein S24): Diamond-Blackfan anemia (ORPHA:124, very rare)
- RPL27 (ribosomal protein L27): Diamond-Blackfan anemia (ORPHA:124, very rare)
- SMARCD1 (SWI/SNF related BAF chromatin remodeling complex subunit D1): Coffin-Siris syndrome (ORPHA:1465, frequent)
- ZIC1 (Zic family zinc finger 1): craniosynostosis 6 (OMIM:616602, 2/9); structural brain anomalies with impaired intellectual development and craniosynostosis (OMIM:618736, 1/9)
- PIK3C2A (phosphatidylinositol-4-phosphate 3-kinase catalytic subunit type 2 alpha): oculocerebrodental syndrome (OMIM:618440)
- INSR (insulin receptor): Rabson-Mendenhall syndrome (ORPHA:769, occasional)
- RAB18 (RAB18, member RAS oncogene family): Warburg micro syndrome 3 (OMIM:614222)
- RPS26 (ribosomal protein S26): Diamond-Blackfan anemia (ORPHA:124, very rare)
- TRIO (trio Rho guanine nucleotide exchange factor): intellectual developmental disorder, autosomal dominant 44, with microcephaly (OMIM:617061, 2/14)
- TSR2 (TSR2 ribosome maturation factor): Diamond-Blackfan anemia (ORPHA:124, very rare)
- ASXL1 (ASXL transcriptional regulator 1): Bohring-Opitz syndrome (OMIM:605039, 5/7)
- HEATR3 (HEAT repeat containing 3): Diamond-Blackfan anemia (ORPHA:124, very rare)
- HDAC8 (histone deacetylase 8): Cornelia de Lange syndrome 5 (OMIM:300882, 5/5); Cornelia de Lange syndrome (ORPHA:199, very frequent)
- NANS (N-acetylneuraminate synthase): spondyloepimetaphyseal dysplasia, Genevieve type (OMIM:610442)
- MED13L (mediator complex subunit 13L): Developmental delay-facial dysmorphism syndrome due to MED13L deficiency (ORPHA:369891, occasional)
- MAP3K7 (mitogen-activated protein kinase kinase kinase 7): frontometaphyseal dysplasia 2 (OMIM:617137, occasional)
- RPL11 (ribosomal protein L11): Diamond-Blackfan anemia (ORPHA:124, very rare)
- H3-3A (H3.3 histone A): Bryant-Li-Bhoj neurodevelopmental syndrome 1 (OMIM:619720, 3/33)
- SLC35C1 (solute carrier family 35 member C1): Leukocyte adhesion deficiency type II (ORPHA:99843, occasional)
- SMARCC2 (SWI/SNF related BAF chromatin remodeling complex subunit C2): Coffin-Siris syndrome (ORPHA:1465, frequent)
- RPS28 (ribosomal protein S28): Diamond-Blackfan anemia (ORPHA:124, very rare)
- BRCA1 (BRCA1 DNA repair associated): Fanconi anemia, complementation group S (OMIM:617883, 1/1)
- VPS33A (VPS33A core subunit of CORVET and HOPS complexes): mucopolysaccharidosis-plus syndrome (OMIM:617303, 1/2)
- KDM6B (lysine demethylase 6B): neurodevelopmental disorder with coarse facies and mild distal skeletal abnormalities (OMIM:618505, 1/1)
- ATP6V1B2 (ATPase H+ transporting V1 subunit B2): DOORS syndrome (ORPHA:79500, frequent)
- STAG2 (STAG2 cohesin complex component): Mullegama-Klein-Martinez syndrome (OMIM:301022, 1/1)
- COG7 (component of oligomeric golgi complex 7): COG7-congenital disorder of glycosylation (OMIM:608779, 1/3)
- TRMT10A (tRNA methyltransferase 10A): Primary microcephaly-mild intellectual disability-young-onset diabetes syndrome (ORPHA:391408, occasional); microcephaly, short stature, and impaired glucose metabolism 1 (OMIM:616033, 1/3)
- BRD4 (bromodomain containing 4): Cornelia de Lange syndrome (ORPHA:199, very frequent)
- FILIP1 (filamin A interacting protein 1): neuromuscular disorder, congenital, with dysmorphic facies (OMIM:620775, 1/5)
- RPS29 (ribosomal protein S29): Diamond-Blackfan anemia (ORPHA:124, very rare)
- MAU2 (MAU2 sister chromatid cohesion factor): Cornelia de Lange syndrome (ORPHA:199, very frequent); Cornelia de Lange syndrome 7 (OMIM:621570, 7/19)
- SMARCA4 (SWI/SNF related BAF chromatin remodeling complex subunit ATPase 4): Coffin-Siris syndrome (ORPHA:1465, frequent)
- DOCK7 (dedicator of cytokinesis 7): Early-onset epileptic encephalopathy-cortical blindness-intellectual disability-facial dysmorphism syndrome (ORPHA:411986, frequent); developmental and epileptic encephalopathy, 23 (OMIM:615859, 3/3)
- HSPG2 (heparan sulfate proteoglycan 2): Schwartz-Jampel syndrome (ORPHA:800, occasional)
- ANKRD11 (ankyrin repeat domain 11): KBG syndrome (OMIM:148050, 6/7)
- KREMEN1 (kringle containing transmembrane protein 1): ectodermal dysplasia 13, hair/tooth type (OMIM:617392)
- H4C5 (H4 clustered histone 5): Tessadori-Van Haaften neurodevelopmental syndrome 3 (OMIM:619950, 1/17)
- RPS19 (ribosomal protein S19): Diamond-Blackfan anemia (ORPHA:124, very rare)
- NIPBL (NIPBL cohesin loading factor): Cornelia de Lange syndrome (ORPHA:199, very frequent); Cornelia de Lange syndrome 1 (OMIM:122470, 12/16)
- LIG4 (DNA ligase 4): LIG4 syndrome (ORPHA:99812, frequent); DNA ligase IV deficiency (OMIM:606593, 1/1)
- TTC5 (tetratricopeptide repeat domain 5): neurodevelopmental disorder with cerebral atrophy and variable facial dysmorphism (OMIM:619244, 1/8)
- RPL18 (ribosomal protein L18): Diamond-Blackfan anemia (ORPHA:124, very rare)
- RPS15A (ribosomal protein S15a): Diamond-Blackfan anemia (ORPHA:124, very rare)
- RPL31 (ribosomal protein L31): Diamond-Blackfan anemia (ORPHA:124, very rare)
- TRPM3 (transient receptor potential cation channel subfamily M member 3): neurodevelopmental disorder with hypotonia, dysmorphic facies, and skeletal anomalies, with or without seizures (OMIM:620224, 1/7)
- ARID2 (AT-rich interaction domain 2): Coffin-Siris syndrome (ORPHA:1465, frequent)
- SMARCA2 (SWI/SNF related BAF chromatin remodeling complex subunit ATPase 2): blepharophimosis-impaired intellectual development syndrome (OMIM:619293, 3/13); intellectual disability-sparse hair-brachydactyly syndrome (OMIM:601358, 1/3)
- SMARCB1 (SWI/SNF related BAF chromatin remodeling complex subunit B1): Coffin-Siris syndrome (ORPHA:1465, frequent)
- FRMD4A (FERM domain containing 4A): severe intellectual disability-corpus callosum agenesis-facial dysmorphism-cerebellar ataxia syndrome (OMIM:616819); Severe intellectual disability-corpus callosum agenesis-facial dysmorphism-cerebellar ataxia syndrome (ORPHA:466688, frequent)
- TCF12 (transcription factor 12): TCF12-related craniosynostosis (OMIM:615314, 9/72)
- GTF3C3 (general transcription factor IIIC subunit 3): neurodevelopmental disorder with dysmorphic facies, brain anomalies, and seizures (OMIM:621201, 3/13)
- ADA2 (adenosine deaminase 2): Diamond-Blackfan anemia (ORPHA:124, very rare)
- CAPRIN1 (cell cycle associated protein 1): neurodevelopmental disorder with language impairment, autism, and attention deficit-hyperactivity disorder (OMIM:620782, 1/12)
- ERMARD (ER membrane associated RNA degradation): 6q terminal deletion syndrome (ORPHA:75857, very frequent)
- PEPD (peptidase D): Prolidase deficiency (ORPHA:742, frequent)
- SMC1A (structural maintenance of chromosomes 1A): Cornelia de Lange syndrome 2 (OMIM:300590); developmental and epileptic encephalopathy, 85, with or without midline brain defects (OMIM:301044, 1/10); Cornelia de Lange syndrome (ORPHA:199, very frequent)
- ATXN7L3 (ataxin 7 like 3): Harel-Tora neurodevelopmental syndrome (OMIM:621377, 1/1)
- SOX11 (SRY-box transcription factor 11): Coffin-Siris syndrome (ORPHA:1465, frequent)
- RPL8 (ribosomal protein L8): Diamond-Blackfan anemia (ORPHA:124, very rare)
- CNTNAP2 (contactin associated protein 2): cortical dysplasia-focal epilepsy syndrome (OMIM:610042, 1/42)
- SETD5 (SET domain containing 5): intellectual disability-facial dysmorphism syndrome due to SETD5 haploinsufficiency (OMIM:615761, 2/2)
- FKRP (fukutin related protein): muscular dystrophy-dystroglycanopathy (congenital with brain and eye anomalies), type A5 (OMIM:613153, 1/1)
- NOTCH2 (notch receptor 2): Hajdu-Cheney syndrome (ORPHA:955, occasional)
- KCNJ8 (potassium inwardly rectifying channel subfamily J member 8): Cantú syndrome (ORPHA:1517, very frequent)
- TWIST1 (twist family bHLH transcription factor 1): Saethre-Chotzen syndrome (ORPHA:794, frequent); Saethre-Chotzen syndrome (OMIM:101400); Sweeney-Cox syndrome (OMIM:617746, 1/2)
- SMARCE1 (SWI/SNF related BAF chromatin remodeling complex subunit E1): Coffin-Siris syndrome (ORPHA:1465, frequent); Coffin-Siris syndrome 5 (OMIM:616938)
- RPS7 (ribosomal protein S7): Diamond-Blackfan anemia (ORPHA:124, very rare)
- CREBBP (CREB binding lysine acetyltransferase): Rubinstein-Taybi syndrome due to CREBBP mutations (OMIM:180849, 15/17)
- TWIST2 (twist family bHLH transcription factor 2): focal facial dermal dysplasia type III (OMIM:227260, 16/19); Barber-Say syndrome (OMIM:209885, 4/12)
- GATA1 (GATA binding protein 1): Diamond-Blackfan anemia (ORPHA:124, very rare)
- RAB3GAP2 (RAB3 GTPase activating non-catalytic protein subunit 2): Martsolf syndrome 1 (OMIM:212720, 1/3); Warburg micro syndrome 2 (OMIM:614225)
- ZFX (zinc finger protein X-linked): intellectual developmental disorder, X-linked, syndromic 37 (OMIM:301118, 1/18)
- CDC42BPB (CDC42 binding protein kinase beta): Chilton-Okur-Chung neurodevelopmental syndrome (OMIM:619841, 1/14)
- ALG11 (ALG11 alpha-1,2-mannosyltransferase): ALG11-congenital disorder of glycosylation (OMIM:613661, 1/2)
- PGAP1 (post-GPI attachment to proteins inositol deacylase 1): intellectual disability, autosomal recessive 42 (OMIM:615802, 1/2)
- CDK5 (cyclin dependent kinase 5): lissencephaly 7 with cerebellar hypoplasia (OMIM:616342, 10/10)
- UBAP2L (ubiquitin associated protein 2 like): neurodevelopmental disorder with impaired language, behavioral abnormalities, and dysmorphic facies (OMIM:620494, 2/2)
- RHOBTB2 (Rho related BTB domain containing 2): developmental and epileptic encephalopathy, 64 (OMIM:618004, 1/10)
- PRDM13 (PR/SET domain 13): pontocerebellar hypoplasia, IIA 17 (OMIM:619909, 1/8)
- RPS27 (ribosomal protein S27): Diamond-Blackfan anemia (ORPHA:124, very rare)
- AFG2B (AAA ATPase AFG2B): neurodevelopmental disorder with hearing loss and spasticity (OMIM:619616, 1/25)
- RPS10 (ribosomal protein S10): Diamond-Blackfan anemia (ORPHA:124, very rare)
- POLR1B (RNA polymerase I subunit B): Treacher-Collins syndrome (ORPHA:861, frequent)
- CIT (citron rho-interacting serine/threonine kinase): microcephaly 17, primary, autosomal recessive (OMIM:617090, 1/7)
- LRPPRC (leucine rich pentatricopeptide repeat containing): congenital lactic acidosis, Saguenay-Lac-Saint-Jean type (OMIM:220111)
- BICRA (BRD4 interacting chromatin remodeling complex associated protein): Coffin-Siris syndrome 12 (OMIM:619325, 3/12)
- RPL35A (ribosomal protein L35a): Diamond-Blackfan anemia (ORPHA:124, very rare)
- MEGF8 (multiple EGF like domains 8): MEGF8-related Carpenter syndrome (OMIM:614976, 1/5)
- ERI1 (exoribonuclease 1): Hoxha-Aliu syndrome (OMIM:620662, 1/2)
- KCNH1 (potassium voltage-gated channel subfamily H member 1): Zimmermann-Laband syndrome 1 (OMIM:135500, 1/6); Temple-Baraitser syndrome (ORPHA:420561, occasional)
- EMC1 (ER membrane protein complex subunit 1): cerebellar atrophy, visual impairment, and psychomotor retardation; (OMIM:616875, 1/7); Global developmental delay-visual anomalies-progressive cerebellar atrophy-truncal hypotonia syndrome (ORPHA:480898, occasional)
- WSB2 (WD repeat and SOCS box containing 2): Luo-Agrawal neurodevelopmental syndrome (OMIM:621552, 1/4)
- AIFM1 (apoptosis inducing factor mitochondria associated 1): spondyloepimetaphyseal dysplasia, Bieganski type (OMIM:300232)
- TCOF1 (treacle ribosome biogenesis factor 1): Treacher-Collins syndrome (ORPHA:861, frequent)
- ABCC9 (ATP binding cassette subfamily C member 9): Cantú syndrome (ORPHA:1517, very frequent)
- ASH1L (ASH1 like histone lysine methyltransferase): intellectual developmental disorder, autosomal dominant 52 (OMIM:617796, 1/5)
- SLC25A24 (solute carrier family 25 member 24): Gorlin-Chaudhry-Moss syndrome (ORPHA:2095, very frequent); Fontaine progeroid syndrome (OMIM:612289)
- RALGAPA1 (Ral GTPase activating protein catalytic subunit alpha 1): neurodevelopmental disorder with hypotonia, neonatal respiratory insufficiency, and thermodysregulation (OMIM:618797, 1/4)
- DOCK6 (dedicator of cytokinesis 6): Adams-Oliver syndrome 2 (OMIM:614219)
- MAPRE2 (microtubule associated protein RP/EB family member 2): skin creases, congenital symmetric circumferential, 2 (OMIM:616734, 1/4)
- RPS17 (ribosomal protein S17): Diamond-Blackfan anemia (ORPHA:124, very rare)
- ARID1B (AT-rich interaction domain 1B): Coffin-Siris syndrome (ORPHA:1465, frequent)
- TBC1D20 (TBC1 domain family member 20): Warburg micro syndrome 4 (OMIM:615663, 1/7)
- HIVEP2 (HIVEP zinc finger 2): intellectual developmental disorder, autosomal dominant 43 (OMIM:616977, 1/6)
- SMC3 (structural maintenance of chromosomes 3): Cornelia de Lange syndrome 3 (OMIM:610759, 9/17); Cornelia de Lange syndrome (ORPHA:199, very frequent)
- SMPD4 (sphingomyelin phosphodiesterase 4): neurodevelopmental disorder with microcephaly, arthrogryposis, and structural brain anomalies (OMIM:618622, 2/21)
- CLCN3 (Cl-/H+ antiporter 3): neurodevelopmental disorder with hypotonia and brain abnormalities (OMIM:619512, 1/9)
- POLR1C (RNA polymerase I and III subunit C): Treacher-Collins syndrome (ORPHA:861, frequent)
- SPEN (spen family transcriptional repressor): Radio-Tartaglia syndrome (OMIM:619312, 2/32)
- SLC12A6 (solute carrier family 12 member 6): agenesis of the corpus callosum with peripheral neuropathy (OMIM:218000)
- FREM2 (FRAS1 related extracellular matrix 2): Fraser syndrome 2 (OMIM:617666, 1/4)
- TAF6 (TATA-box binding protein associated factor 6): Alazami-Yuan syndrome (OMIM:617126, 3/4)

Genes in whose patients this phenotype was looked for and not seen (2):
- ZRSR2 (zinc finger CCCH-type, RNA binding motif and serine/arginine rich 2): orofaciodigital syndrome 21 (OMIM:301132, 0/6)
- ARID2 : Coffin-Siris syndrome 6 (OMIM:617808, 0/2)
